Organism: Homo sapiens
Source: miEAA, NPInter mature

microRNAs (1):
hsa-miR-193b-3p

microRNA set: FGF11
